# pericardium development

Organism: Rattus norvegicus
Source: Gene Ontology annotations
Aspect: biological process
Evidence codes: ISO sequence orthology; ISS sequence or structural similarity

The process whose specific outcome is the progression of the pericardium over time, from its formation to the mature structure. The pericardium is a double-walled sac that contains the heart and the roots of the aorta, vena cava and the pulmonary artery.

Genes annotated directly (2):
- Nkx2-6 (NK2 homeobox 6): involved in, ISO
- Tbx5 (T-box transcription factor 5): involved in, ISS; ISO

Genes annotated directly: acts upstream of or within, ISO (8):
- Bmp2 (bone morphogenetic protein 2)
- Ccm2 (CCM2 scaffold protein)
- Heg1 (heart development protein with EGF-like domains 1)
- Mecom (MDS1 and EVI1 complex locus)
- Rpgrip1l (Rpgrip1-like)
- Setd2 (SET domain containing 2, histone lysine methyltransferase)
- Smad2 (SMAD family member 2)
- Smad3 (SMAD family member 3)

Further genes annotated to more specific terms (11):
Bmp5 Notch1 Hand2 Wnt5a Lrp6 Dll4 Sos1 Bmp7 Wt1 Flrt3 Tbx20

Identifier: GO:0060039
Parent terms: is a epithelium development; part of heart development
Child terms with annotated genes: pericardium morphogenesis (9); visceral serous pericardium development (2)
